# lysine transport

Organism: Canis lupus familiaris
Source: Gene Ontology annotations
Aspect: biological process
Evidence codes: IEA electronic annotation

The directed movement of lysine, 2,6-diaminohexanoic acid, into, out of or within a cell, or between cells, by means of some agent such as a transporter or pore.

Genes annotated directly (2):
- SLC66A1 (solute carrier family 66 member 1): involved in, IEA
- SLC7A1 (solute carrier family 7 member 1): involved in, IEA

Identifier: GO:0015819
Parent terms: is a basic amino acid transport; is a L-lysine transport
